Disease: alopecia areata
Species: Saccharomyces cerevisiae S288C
Database: Alliance of Genome Resources disease annotations
Description: An autoimmune disease resulting in the loss of hair on the scalp and elsewhere on the body initially causing bald spots.
Identifier: DOID:986
Synonyms: alopecia circumscripta; circumscribed alopecia
Parent terms: is a autoimmune disease of skin and connective tissue; is a alopecia
Evidence codes: IEA electronic annotation

Associated genes (8):
- ECM5 (Ecm5p): marker via orthology, IEA based on KDM5A (Hsa)
- FMS1 (polyamine oxidase): marker via orthology, IEA based on KDM1A (Hsa)
- GIS1 (histone demethylase GIS1): marker via orthology, IEA based on KDM4A (Hsa), KDM4B (Hsa), KDM4C (Hsa)
- JHD2 (histone demethylase): marker via orthology, IEA based on KDM5A (Hsa)
- PTP1 (tyrosine protein phosphatase PTP1): implicated via orthology, IEA based on PTPN22 (Hsa)
- RPD3 (histone deacetylase RPD3): marker via orthology, IEA based on HDAC1 (Hsa), HDAC2 (Hsa)
- RPH1 (Rph1p): marker via orthology, IEA based on KDM4A (Hsa), KDM4B (Hsa), KDM4C (Hsa)
- VPS1 (dynamin-like GTPase VPS1): implicated via orthology, IEA based on MX1 (Hsa)
